# 17q21.31 microdeletion syndrome

Organism: Homo sapiens
Source: Enrichr library Rare Diseases AutoRIF ARCHS4 Predictions
Set type: genes associated with a disease
Resource: https://amp.pharm.mssm.edu/geneshot/

Genes (200):
B3GAT1, RAPGEF4, GNAO1, PITPNM3, SEPTIN5, SV2A, CELF3, FAM163B, BRSK1, COBL, RUNDC3A, SLC17A7, FAM131B, SYT11, PI4KA, MEGF8, CA11, ADCY1, SYP, JPH3, KCNT1, YWHAH, EPB41L1, SNPH, CPLX1,
KCNC1, PPP2R5B, MAPRE3, LMTK3, SNAP91, CHN1, RAB3A, SLC22A17, SEZ6L2, KCNQ2, NSG2, AGAP2, CEND1, SYN1, RAB6B, PPP2R2C, DOCK3, SYNGR1, DYNLL2, NCS1, MAP1A, SYN2, SLC25A23, GALNT17, SLC8A2,
YWHAG, SEPTIN3, CALM3, KIF3C, KIF1A, CDK5R2, KCNJ4, NYAP1, GABRD, MAP3K10, PPFIA3, OLFM1, SPTBN2, GABBR2, MAPK8IP2, ABCA2, DUSP8, CADM3, ARNT2, KNDC1, SCAMP5, KLC2, IQSEC3, JPH4, MTURN,
CHRM1, TMEM151B, HCN2, PREPL, SLC6A17, FAM168A, NDRG2, VSNL1, ARHGEF4, SPTBN4, NPTXR, BSN, CACNA1B, DNM1, DIRAS1, ATP2B3, AGAP1, NFASC, NDRG4, HPCA, PDZD4, CAMK2B, PSD, CLSTN3, PLEKHB1,
ADGRB2, APLP1, NAPB, RAP1GAP, CHD5, KIF5C, STX1B, PRRT2, FAIM2, RP5-1187M17.10, HECTD4, SEPTIN4, RBFOX3, ATP1B2, NCDN, ATP6V0A1, TMOD2, ATP1A3, MAPK8IP1, AK5, KCNJ9, KIAA0513, NDFIP1, SV2B, GDI1,
GRIN1, PTPN5, KCNC3, LGI3, PHYHIP, SNAP25, CAMK2A, KCNA2, CPLX2, CTNND2, HPCAL4, PHF24, CASKIN1, CLIP3, STXBP1, CABP1, THRA, DCLK1, TUBB4A, SLC1A2, VAMP2, UNC13A, PNMA8B, RASGRF1, GRIN2A,
B4GALNT4, SULT4A1, LYNX1, PACSIN1, PRKAR1B, NGEF, RIMS3, CADM4, CAMK2N1, MTSS2, NRXN2, PPP3R1, KIF5A, SNCB, RPH3A, ADAM11, STMN3, MCF2L, APBB1, ARHGEF25, NMNAT2, ASPNAT, SRCIN1, PALM, PPFIA4,
MAST1, SPTAN1, KIF1B, APBA1, LONRF2, ATP2B2, IDS, GPRC5B, PRKCZ, BRSK2, SYT1, DLG4, PKD1, GABBR1, DLGAP1, ADGRL1, DNAJC6, SCN2B, MGAT5B, FBXL16, TPPP, ATP9A, SLC12A5, DIRAS2, TMEM59L
